# ZNF33B (zinc finger protein 33B)

Organism: Homo sapiens
Source: ChEA3 tissue library, hematopoietic
Content: genes co-expressed with the factor in samples of this tissue

Co-expressed genes (300):
CTD-2139B15.1, SLC26A3, SHE, TMEM14EP, LDB3, SVOP, RP11-613F22.6, PLA2G2C, HNF1B, HEXD, TOGARAM2, RP11-1360M22.10, MTND4LP25, AC007967.3, RP11-468N14.10, RP11-640A1.4, AC004840.8, AC005105.2, OR6F1, AC063976.1, FAHD2P1, CFAP61, RP11-95P2.4, KRT18P32, VN1R90P,
TVP23BP2, RP11-162I7.2, HSPA8P17, HSPA8P20, TMIGD1, PRAMEF32P, CTB-14A14.2, RP11-486E2.1, AC005779.2, BTBD10, AC108059.2, ZSWIM5P1, RFX4, PAICSP6, RPL31P33, GUSBP1, OR4H12P, OR51N1P, TRBV26, BAGE2, ZKSCAN8P2, THADA, SPACDR, LYPLA1P1, TSPAN10,
AC004980.9, PTPRR, CCDC32, TTTY25P, ALKBH6, CTD-3051L14.13, TBXA2R, AC006386.1, AC012005.1, AC139712.2, KCNB1, BICD1, KRT8P47, DZIP1, MTND2P29, RP11-167P22.5, EXTL2P1, MTND4P1, RBMX2P3, ERN2, RP11-304C12.4, NIPAL1, NR1H5P, PKD1L3, RP11-108K14.8,
BOLA3P1, MYO15A, CTD-2619J13.1, SS18L2P2, KLF18, RP11-136H13.2, PCDHB17P, TANGO6, ZNF267, DEPDC4, TMEM130, SLC25A30, RP11-189G24.2, CD28, FANCF, MTCO1P25, KCNA7, AC004899.3, PROP1, RPS4XP4, TRAPPC12, TYRO3, TMEM221, ART2P, STMND1,
TEX101, ALG1L15P, AGMO, PPIL3, ZNF419, PLA2G4C, SNX5, AC062016.1, CCDC38, HCAR1, DBR1, RP11-324F21.1, CPT1C, ITGA1, RP13-395E19.2, TRIM68, PTMAP5, ELMO1, HDIP1, RCC2P6, SULT2A1, PAAF1, ALOX15P2, MOGAT3, GGT6,
AC008914.1, LMBR1L, EXOSC6, GLB1L3, KCNK3, MYH7B, HAP1, AC104389.32, MAS1, Z97634.3, NECTIN4-AS1, PCDHB16, CNR2, RP11-787D11.1, GHR, TCF23, EIF4ENIF1, AGGF1P4, SAR1B, TACC2, MTFMT, SLC51A, CLDN3, RP11-16F15.2, PDE4C,
DRAXIN, GUCY1B2, AL354828.1, RPL21P119, AC092578.1, RPL21P39, CA6, SANBR, SH2D3A, RIMS2, ATP6V0D2, CNTNAP3B, RPS3AP5, RP11-286N22.8, UBE2F-SCLY, SLC13A4, TXNDC15, RP11-355O1.7, HNRNPA1L3, RP1-37N7.7, RP1-202I21.3, RP11-564H18.1, CH17-223I5.7, AC005042.1, AC006499.9,
AC007322.5, AC008622.1, AC008641.1, AC011380.1, AC012363.1, AC016734.1, AC018902.1, AC022210.1, AC026449.1, AC055866.1, AC069499.1, AC073130.2, AC091304.1, AC098784.1, AC104581.1, AC105009.1, AC126407.1, AL049872.1, AL138751.1, AL158839.1, AL356135.1, AP001888.1, CR759815.1, CR847794.1, CT476828.15,
CT476828.7, CT476828.8, CTD-2031P19.4, GU182354.5, GU182358.3, HCG19P, IGHD1-1, IGHD1-14, IGHD1-20, IGHD1-26, IGHD1-7, IGHD1OR15-1A, IGHD1OR15-1B, IGHD2-21, IGHD4-11, IGHD4-17, IGHD4-23, IGHD4-4, IGHD4OR15-4A, IGHD4OR15-4B, IGHD5-12, IGHD5-18, IGHD5-24, IGHD5-5, IGHD5OR15-5A,
IGHD5OR15-5B, IGHD6-13, IGHD6-19, IGHD6-25, IGHD6-6, IGHD7-27, IGHV1OR16-2, IGHVIII-22-2, KRT18P53, NMTRS-TGA3-1, RP1-66C13.2, RP11-145M9.2, RP11-157B13.10, RP11-23E10.5, RP11-324E6.8, RP11-395E19.5, RP11-432M8.4, RP11-435I10.6, RP11-467N20.8, RP11-552E4.4, RP6-166C19.17, RP6-166C19.18, RP6-166C19.20, RP6-166C19.23, RPL41P5,
TRBD1, TRDD1, TRDD2, TRDD3, TSPY16P, USP9YP22, USP9YP24, WI2-1043J20.1, GS1-388B5.8, RP11-529J17.5, RP11-627K11.5, FXYD6P3, RP11-17E15.1, AC087651.1, TSPY21P, IGHVII-62-1, RP11-483E23.12, RP11-536P16.11, AC087499.8, CH17-184J24.5, AC063956.1, AC063956.2, RP13-177J6.1, RP13-177J6.2, CTD-2057D4.2,
RP11-507A3.1, RABL3, ELOCP13, CYP3A137P, DUX4L12, TRAPPC2P9, KRTAP5-14P, CT47A6, RP11-105L10.1, CTD-2579N5.4, TSPY18P, TSPY19P, KRTAP9-11P, RP5-1193P9.2, RP11-42I10.3, AC010154.2, RP11-485B17.12, RP11-790L1.3, GU182354.3, RP4-608O15.3, AC006335.10, AL135842.1, ELOCP5, AP000351.4, RP11-1236K1.11
